Organism: Danio rerio
Source: Alliance of Genome Resources disease annotations
Evidence codes: IEA electronic annotation

Associated genes (3):
- sox3 (SRY-box transcription factor 3): implicated via orthology, IEA based on SOX3 (Hsa)
- sox1a (SRY-box transcription factor 1a): implicated via orthology, IEA based on SoxN (Dme)
- sox1b (SRY-box transcription factor 1b): implicated via orthology, IEA based on SoxN (Dme)

Disease: X-linked panhypopituitarism
A combined pituitary hormone deficiency that has material basis in duplications in the SOX3 gene on chromosome Xq27.1.
Identifier: DOID:0111779
Synonyms: PHPX; pituitary dwarfism IV
Parent terms: is a X-linked monogenic disease; is a combined pituitary hormone deficiency
